phagosome-lysosome fusion
Drosophila melanogaster, Gene Ontology annotations

The creation of a phagolysosome from a phagosome and a lysosome.

Identifier: GO:0090385
Parent terms: is a vesicle fusion; part of phagolysosome assembly
Child terms with annotated genes: phagosome-lysosome fusion involved in apoptotic cell clearance (1)
Aspect: biological process
Evidence codes: IBA biological aspect of ancestor; IMP mutant phenotype

Genes annotated directly (4):
- Atg16 (Autophagy-related 16): involved in, IMP (occurs in FBbt:00005144) PMID:37248218
- Atg5 (Autophagy-related 5): involved in, IMP (occurs in FBbt:00005144) PMID:37248218
- Rab7 (Rab7): involved in, IBA
- Vps16B (Vacuolar protein sorting 16B): involved in, IMP PMID:21282466

Further genes annotated to more specific terms (1):
- Snx6 (Sorting nexin 6)
